ribosomal small subunit export from nucleus
Homo sapiens, Gene Ontology annotations

The directed movement of a ribosomal small subunit from the nucleus into the cytoplasm.

Identifier: GO:0000056
Synonyms: ribosomal small subunit export from cell nucleus; ribosomal small subunit export out of nucleus; ribosomal small subunit transport from nucleus to cytoplasm; ribosomal small subunit-nucleus export
Parent terms: is a ribosomal subunit export from nucleus
Aspect: biological process
Evidence codes: IBA biological aspect of ancestor; IEA electronic annotation; IMP mutant phenotype

Genes annotated directly (4):
- NUP88 (nucleoporin 88): involved in, IEA; IBA
- RPS15 (ribosomal protein S15): involved in, IMP PMID:16037817
- XPO1 (exportin 1): involved in, IMP PMID:12773398; IBA
- RAN (RAN, member RAS oncogene family): involved in, IMP PMID:12773398; IBA

Genes annotated directly: involved in, IBA (4):
- BUD23 (BUD23 rRNA methyltransferase and ribosome maturation factor)
- LTV1 (LTV1 ribosome biogenesis factor)
- NOP9 (NOP9 nucleolar protein)
- NPM1 (nucleophosmin 1)
